# high-affinity IgG receptor activity

Organism: Rattus norvegicus
Source: Gene Ontology annotations
Aspect: molecular function
Evidence codes: ISO sequence orthology

Combining with high affinity with an immunoglobulin of an IgG isotype via the Fc region, and transmitting the signal from one side of the membrane to the other to initiate a change in cell activity.

Genes annotated directly (1):
- Fcgr1a (Fc gamma receptor 1A): enables, ISO

Identifier: GO:0019771
Synonyms: high affinity IgG receptor activity
Parent terms: is a IgG receptor activity
